Transcription factor: CENPA (centromere protein A)
Species: Homo sapiens
Database: ChEA3 tissue library, retina
Content: genes co-expressed with the factor in samples of this tissue

Co-expressed genes (300):
KIF14, NCAPH, CDCA2, CKAP2L, CENPO, CDCA8, MELK, DLGAP5, BUB1, BUB1B, HJURP, IQGAP3, NCAPG2, RUMY1, PARPBP, CIP2A, TROAP, NCAPG, CDC25C, TTK, TACC3, RACGAP1, ERCC6L, NUF2, CCNA2,
KIF23, KIF20B, ASPM, NEK2, KIFC1, KIF18A, NEIL3, CCDC18, GTSE1, PRC1, MASTL, CDK1, RUMY4, RUMY2, SKA3, RAD54L, CHEK1, ARHGAP11A, CCNB1, NCAPD2, RRM2, INCENP, KIF11, ECT2, GINS4,
SAPCD2, POC1A, DDIAS, DTL, POLQ, ANLN, PRIM2, UHRF1, NDC80, CIT, NCAPD3, CENPE, DEPDC1, CENPI, RUMY3, ZWINT, AURKB, CENPW, UBE2C, PBK, TONSL, CKAP2, SGO2, KIF2C, MND1,
KIF4A, SACK1D, TRIP13, CDCA5, DTYMK, C5orf34, MKI67, EXO1, PIMREG, CEP55, PRR11, KIF20A, FANCI, TRAIP, ATAD2, SGO1, PLK1, MTFR2, KIF18B, BUB3, NDC1, SMC4, RFC3, CDKN3, RAD51AP1,
KNL1, FOXM1, CDC20, KNSTRN, CDC45, CENPN, HASPIN, TPX2, CENPK, UBE2T, KPNA2, CDCA4, TRIM59, OIP5, NUSAP1, MXD3, DIAPH3, PLK4, AURKA, CENPU, CCHCR1, LRR1, POLA2, PIF1, FBXO43,
NUP107, RECQL4, DNAJC9, CKS1B, POP1, DARS2, E2F7, HROB, BRCA1, USP13, CDKN2C, GMNN, KIF24, CDK2, STIL, SMC2, FANCB, FANCG, CDC6, LMNB2, RHNO1, SHCBP1, CKS2, BORA, MAD2L1,
BMAL2, MCM4, CCNF, GINS1, RECQL, RFWD3, SPC24, EME1, ADK, TICRR, ORC6, TK1, POLE, DSCC1, RAD18, CPOX, NDE1, CENPF, PTTG1, PCLAF, FBXO5, ESPL1, NAA50, RFC2, DCLRE1B,
HDGF, TFDP1, ASF1B, DDX12P, BIRC5, CCNB2, FANCD2, SEPTIN14P12, PDCD11, CENPQ, HERC4, H2AZ1, MCM3, ADCY3, GLRX3, NEMP1, ORC1, COQ2, CHAC2, G3BP1, DNMT1, RCC1, DHFR, GGH, BRIP1,
HNRNPAB, DBF4, TMEM44, TOP2A, ACTR3, ABHD17AP3, RAN, WDHD1, PHF19, MTHFD1, CPNE7, RP11-22B23.1, ZWILCH, FANCA, RRP36, CTB-75G16.1, CDC25A, MIS18BP1, PPIA, RNASEH1, E2F3, H2AX, CCNE2, RPSAP52, PKMYT1,
SPAG5, METAP1, WDR77, KNTC1, NPM1P9, POLD3, CENPH, CHAF1A, AGPS, GCN1, TEDC1, NEDD1, MCM7, PA2G4, NEURL1B, CHD1L, ARF6, RAD51, XRCC3, CDT1, FBXL6, RDM1, CAPZA1, MCM5, MICB,
VSIG10, RPE, RFC5, POLD1, PLEKHN1, RMI2, CTD-2116N17.1, MCMBP, UTP11, CPSF4, TCF19, AUNIP, MCM10, HELLS, CNOT9, GAS2L3, POLE3, RP11-253M7.3, HMGA1, SRGAP2D, APOBEC3B, PKN3, WDR76, IKBIP, NOC3L,
NDOR1, EFHD2, SAC3D1, RUVBL1, MZT1, TEDC2, EIF5A, TYMS, YARS2, PLCB3, GRK6, ZNF367, CBFB, BZW1, CLIC1, PPP1R14B, SAE1, KPNB1, C12orf75, RPL7L1, DDX21, TXN, NMU, PCGF6, MYO19
